# PMC3145766-pone.0022856.s007.xlsx-Down-reg-overrep-bp-BINGO-Unnamed 50

Organism: Homo sapiens
Source: Enrichr library Rummagene signatures
Set type: gene sets mined from supplementary tables of open-access papers
Resource: https://rummagene.com/

Labelled down (10):
- CHST7 (carbohydrate sulfotransferase 7)
- CENATAC (centrosomal AT-AC splicing factor)
- ANLN (anillin, actin binding protein)
- CBX2 (chromobox 2)
- UPP1 (uridine phosphorylase 1)
- PLAUR (plasminogen activator, urokinase receptor)
- ERMP1 (endoplasmic reticulum metallopeptidase 1)
- DUSP23 (dual specificity phosphatase 23)
- PABIR2 (PABIR family member 2)
- ADCY3 (adenylate cyclase 3)

Study: PMC3145766
